Organism: Homo sapiens
Source: Blood transcription modules (Li and others, 2014)

Genes (11):
E2F2 ALAD TMOD1 HMBS FECH HEMGN AHSP PLEK2 GATA1 ALAS2 CPOX

Module: heme biosynthesis (I) (M171)
